# GATA2 (GATA binding protein 2)

Organism: Homo sapiens
Source: ChEA3 tissue library, urinary
Content: genes co-expressed with the factor in samples of this tissue

Co-expressed genes (300):
SMAD6, CAPN9, VSIG2, MADD, FGD3, MYH14, DNM2, CAB39L, ACSL5, PIK3C2B, TLE2, UPK1A, SLC9A1, ST3GAL5, DHRS2, ATOH8, BCAS1, GATA3, TBX2, TRAK1, SH3GLB2, ESRP2, VGLL1, ST3GAL4, TRERF1,
SOX13, TMC4, PRR15, RBBP8NL, TACSTD2, NHSL3, EPN3, BICDL2, CLDN23, SLC29A3, PLEKHA7, SSH3, FOXQ1, RAB15, WNT7B, CRTAC1, SRC, TOM1L2, NPAS2, ATP8B1, SNCG, SEPTIN8, CDC42BPG, ENGASE, UPK1B,
MSX2, DEGS2, TEKT5, TBX3, FGFR3, SLC44A2, FAM174B, VIPR1, CDC50B, ERBB3, GCNT4, S100P, SORL1, ARHGAP23, TESC, TNFAIP2, ANXA11, RAB11FIP4, CNKSR1, PWWP2B, WSCD2, HID1, PROM2, ELF3, ARHGAP27,
FOXA1, GOLGA7B, GJD3, DENND2D, EVPL, UPK2, SGPL1, PIGZ, SMIM22, MMEL1, TNFRSF21, TMEM63A, RAI1, FCRLB, TMEM184A, PTPRS, KRTAP5-9, NBEAL2, DTX4, THEM6, TMC6, PTPRU, PPFIBP2, CGN, MYCL,
RAB25, CASZ1, KCNH4, PLCD3, SIRAL2, PTK6, MPRIP, ARHGEF10L, FER1L4, SHROOM1, HS3ST1, SH2D4A, OVOL1, ENTPD3, SRMS, ARL14, WNT6, ADIRF, IGHVII-78-1, PLEKHA6, CHAD, ADD1, CNGA1, PAQR8, MLLT6,
POF1B, CYP4F22, STS, FRY, TRBV6-9, LRP5, DGAT2, SLC16A5, CYP4F12, OSBPL2, ACER2, B3GNT3, ATP9A, ARFGEF3, RALBP1, GPR15LG, KRTAP5-7, CDH1, SLC9A2, TNK2, ZXDC, LAMA5, ZDHHC3, TOX3, RP11-81M19.3,
PSD4, GRHL3, SLC44A1, IRS1, SAMD12, ALOX5, SHROOM2, RNF128, PRICKLE4, LIPH, CYP4B1, BTBD16, LYPD6B, TMCO4, C1orf116, SRCIN1, UNC93B1, VILL, PPP2R2B, ASCC2, EPS8L1, ACSM6, RXRA, FBLN1, GRID2IP,
ACOX3, FBXL17, CAPN1, ADCY6, EPB41L1, AC093162.5, MYLIP, IL9R, LIMCH1, INPP4A, PCDH1, PPP1R3C, CDH23, CHD3, RP13-104F24.3, PTGER4, THRB, CROT, IGKV2OR2-10, SUFU, EDARADD, GAK, IDH1, CBLC, SPINT1,
MCCC1, CBY2, ZNF175, MPPED2, SPINK1, APOL1, MECOM, FMO9P, TJP3, IGHV3-79, MBOAT7, B3GALT4, SLC23A2, TRIM62, STAT6, PLXNB2, SLC44A3, MOB3C, RPL37P1, LRBA, SYT17, HS6ST3, INAVA, PSCA, SERINC2,
CARD11, CAPN5, KSR2, SLC16A8, GMIP, MTUS2, UPK3B, RP11-205A8.3, SEMA4A, CTSE, S100A4, ZNF528, TRPM4, CTD-2331H12.5, SDHAP2, ARID1B, IL20RA, IGF1R, ICA1, IFITM10, JMJD7-PLA2G4B, PRSS16, RP11-1166P10.1, DIPK2A, PLEKHH3,
KRT19, UPK3A, MUC20, IKZF2, RP11-958N24.1, NIPAL1, ZNF552, ARSH, RP11-478C6.1, RERE, STK32A, CASQ1, TMC7, ZMIZ1, RP11-326L17.1, ID1, INPP4B, CLIC3, DUSP16, GPR78, SLC9A8, TNRC18P1, RGL2, MCCC2, RP11-529A4.7,
MAML3, TFAP2C, RBL2, WFS1, RPS27P1, WWP2, TBC1D9, ELMO3, NFAT5, CACNA1D, ARHGEF11, BCKDHB, CNNM4, ACP6, MVB12B, BLCAP, ZDHHC20, CCSER1, ADGRF1, OSBPL7, VSIR, MAU2, ANKRD65, SH3TC2, FARP2
